phospholipid metabolic process (GO:0006644)
Caenorhabditis elegans, WormEnrichr library GO Biological Process GeneRIF Predicted zscore

Set type: genes predicted for the term from their co-expression with genes already linked to it

Genes (200):
aak-1, aars-1, acl-12, aco-1, acy-4, aex-1, agef-1, ani-2, atp-1, B0001.3, B0244.6, B0303.11, B0511.12, B0546.3, bpl-1, C04B4.5, C08F1.8, C11G10.1, C17H12.6, C28H8.3, C30G12.2, C39D10.7, C39E9.8, C47G2.4, C50D2.7,
C52B9.4, C53B7.3, C56C10.11, ced-5, ced-7, ceh-92, cest-32, chc-1, clh-5, clk-2, cnnm-2, cogc-2, cra-1, cyld-1, cyp-32A1, cyp-34A7, cyp-34A8, D1044.6, D1065.2, dog-1, dpf-7, ears-2, eat-6, eef-2, ekl-6,
enpl-1, epg-5, exoc-7, F09E5.10, F09G2.1, F10G7.9, F11F1.1, F19C6.4, F23F1.6, F23H11.2, F28C1.3, F35C11.4, F40B5.2, F43H9.4, F44A2.3, F53C11.1, F53C11.5, F54D5.2, F55A11.1, F55F8.3, F55G11.6, F55G11.7, F59A6.10, farl-11, fbxa-188,
fem-1, fipr-4, frm-10, frm-4, fshr-1, fzr-1, gck-1, gex-3, glb-33, gldi-2, gldi-8, glna-1, gon-2, gpi-1, hda-6, hecd-1, hgap-2, hpo-27, hrg-11.4, hum-1, idpp-13, ints-11, ints-2, itsn-1, ivns-1,
jmjd-4, K09E9.1, kdin-1, klf-1, kola-2, kola-5, lact-3, lec-11, let-502, lin-45, lrpr-1, lst-6, M01F1.4, M02D8.5, mbd-2, mes-6, mfsc-1, mfsd-8.2, mlt-7, mtm-10, ncr-1, ndg-4, nhl-2, nhr-5, nhx-4,
nkcc-1, nspe-6, nte-1, odr-8, ogdh-1, pab-1, pad-1, pde-12, pezo-1, phkb-1, pifk-1A, piki-1, pis-1, pitr-1, plc-4, pld-1, pms-2, pod-2, ppk-3, psd-1, ptr-13, ptr-8, rap-1, rbc-1, rbg-1,
rbm-25, ret-1, rfth-1, rme-1, rme-8, rrf-3, scav-2, sec-16A.1, sec-31, sec-61.A, slc-5A12, smg-1, snx-13, sphk-1, spl-3, srh-36, srp-6, sta-2, sulp-4, sysm-1, tag-124, tag-51, tag-77, tat-1, tat-5,
tbc-14, tbc-9, tgs-1, tre-2, trm-1, ugt-41, uncp-18, vacl-14, viln-1, vps-15, vps-51, vps-54, W01F3.2, W08G11.3, xbp-1, Y53F4B.18, Y54E2A.4, Y55F3AM.9, Y55F3C.13, Y73B6BL.31, Y75B8A.13, yap-1, ztf-17, ztf-18, ztf-7
